alcohol sulfotransferase activity
Mus musculus, Gene Ontology annotations

Catalysis of the reaction: 3'-phosphoadenosine 5'-phosphosulfate + an alcohol = adenosine 3',5'-bisphosphate + an alkyl sulfate.

Identifier: GO:0004027
Synonyms: alcohol sulphotransferase activity
Parent terms: is a sulfotransferase activity
Child terms with annotated genes: cholesterol sulfotransferase activity (2)
Aspect: molecular function
Evidence codes: EXP inferred from experiment; IDA direct assay; IEA electronic annotation; ISO sequence orthology; ISS sequence or structural similarity

Genes annotated directly (5):
- Sult1c1 (sulfotransferase family, cytosolic, 1C, member 1): enables, IEA; ISO
- Sult2b1 (sulfotransferase family, cytosolic, 2B, member 1): enables, EXP PMID:12639899; IEA; ISO
- Sult2a1 (sulfotransferase family 2A, dehydroepiandrosterone (DHEA)-preferring, member 1): enables, IDA PMID:12639899; IEA; ISS; ISO
- Sult2a6 (sulfotransferase family 2A, dehydroepiandrosterone (DHEA)-preferring, member 6): enables, IEA; ISS; ISO
- Sult2a2 (sulfotransferase family 2A, dehydroepiandrosterone (DHEA)-preferring, member 2): enables, EXP PMID:8033251; IEA; ISO

Genes annotated directly: enables, ISO (5):
Sult2a3, Sult2a4, Sult2a5, Sult2a7, Sult2a8

Further genes annotated to more specific terms (1):
Sult1c2
